Organism: Pseudomonas aeruginosa PAO1
Source: Gene Ontology annotations
Aspect: molecular function
Evidence codes: EXP inferred from experiment; IEA electronic annotation; ISS sequence or structural similarity

Genes annotated directly (2):
- PA3191 (two-component sensor): enables, EXP PMID:24920832; IEA
- pilS (two-component sensor PilS): enables, EXP PMID:8550520; IEA

Genes annotated directly: enables, IEA (55):
- PA0178 (two-component sensor)
- PA1611 (sensor/response regulator hybrid protein)
- chpA (chemotactic signal transduction system protein)
- PA3078 (two-component sensor)
- PA2583 (sensor/response regulator hybrid protein)
- PA1336 (two-component sensor)
- creC
- PA5484 (two-component sensor)
- PA4112 (sensor/response regulator hybrid protein)
- pprA (two-component sensor PprA)
- kdpD (two-component sensor KdpD)
- ntrB (two-component sensor NtrB)
- retS
- PA2882 (two-component sensor)
- PA4036 (two-component sensor)
- roxS
- PA1243 (sensor/response regulator hybrid protein)
- cbrA (two-component sensor CbrA)
- PA3271 (two-component sensor)
- PA2824 (sensor/response regulator hybrid protein)
- PA0930 (two-component sensor)
- PA2480 (two-component sensor)
- PA4398 (two-component sensor)
- PA4380 (two-component sensor)
- PA4886 (two-component sensor)
- PA1396 (two-component sensor)
- bfmS (protein BfmS)
- ladS (lost adherence sensor LadS)
- PA1458 (two-component sensor)
- PA3206 (two-component sensor)
- bfiS (protein BfiS)
- rocS1 (two-component sensor)
- PA0757 (two-component sensor)
- pfeS
- PA2524 (two-component sensor)
- mifS
- phoR (two-component sensor PhoR)
- gacS (sensor/response regulator hybrid protein)
- PA0600 (two-component sensor)
- parS (two-component sensor ParS)
- PA2571 (two-component sensor)
- PA3462 (sensor/response regulator hybrid protein)
- PA1438 (two-component sensor)
- narX (two-component sensor NarX)
- PA1158 (two-component sensor)
- copS (two-component sensor CopS)
- ercS'
- PA3044 (two-component sensor)
- eraS
- amgS (protein AmgS)
- aruS
- PA2177 (sensor/response regulator hybrid protein)
- ercS
- wspE (chemotaxis sensor/effector fusion protein)
- bphP (phytochrome BphP)

Genes annotated directly: enables, IEA; ISS (5):
pmrB, fleS, PA2656, phoQ, PA5165

Further genes annotated to more specific terms (2):
fimL, algZ

GO term: protein histidine kinase activity
Catalysis of the reaction: ATP + protein L-histidine = ADP + protein phospho-L-histidine.
Identifier: GO:0004673
Synonyms: histidine kinase activity; protein-histidine kinase activity
Parent terms: is a protein kinase activity; is a phosphotransferase activity, nitrogenous group as acceptor
Child terms with annotated genes: phosphorelay sensor kinase activity (64)
